ZNF584 (zinc finger protein 584)
Homo sapiens, ChEA3 tissue library, heart

Content: genes co-expressed with the factor in samples of this tissue

Co-expressed genes (300):
ABHD1, ZNF350, SLAMF6, RGL4, HTN1, TRPV3, TTLL11, FPR2, BSN, STPG1, FAM186B, SLC35D4, ZNF239, GP1BA, SPATA33, OSM, FAM227B, RP4-673D20.3, ESPNL, TRPM8, GPR88, MIA2, ELMOD1, TAGAP, KRT8P50,
RP11-482L11.1, AC018442.1, C7orf25, HSPA8P5, NWD1, MCHR1, DRC1, FEN1P1, RGSL1, WDR87, FKBP1C, MARK2P17, RP11-146F11.3, OR2T3, OR5M7P, RP11-359P18.7, RP11-578F21.4, BANK1, WNT4, KRT8P13, RP11-713H12.2, FAM170A, RP11-209D20.2, CYP4F22, SYCN,
GOLM2P1, KRT8P42, SLC25A1P1, AC009120.8, MUCL1, KRT83, VN1R64P, OR2T34, HDGFL1, DBX1, OR10G9, KRT8P34, GPR32, KRT8P21, RP11-510M2.4, KRT8P37, GLRA4, TESK2, COL6A5, NMUR2, SLC14A2, CALHM4, RPL23AP75, SORCS2, SLC7A4,
OPRK1, ADAMTS7P3, AMER2, SLC35E2A, RBP5, ADAMTS17, SH2D4B, GMEB2, RP11-334L9.1, CYP27C1, CHRNB2, PACC1, TMEM218, RPSAP52, SLC6A20, QTRT2, ZNF177, SEC14L4, ZNF112, PTPN6, TTLL10, RTN4RL2, SYK, DHRS2, HOXA11,
FOXD1, SLC10A6, DPY19L2P3, CCHCR1, ZNF596, NFKBID, SNX20, NCR3LG1, SLC13A3, TLCD3B, ALOX5AP, KXD1, HOMER2, PTPRN2, F2, LBX2, STX11, CTNNA2, DNALI1, PPP1R1B, RSKR, AGPAT3, SLC25A38, NECTIN3, APBA1,
GLB1L3, RPH3AL, OLA1P3, PABPC5, SLC25A25, NACAD, THSD1, APLF, WDFY4, STK31, KBTBD6, MED19, IDH3B, EVC2, CUX2, PRKCD, SLC11A2, NIF3L1, CEP128, LRRC8C, HERC2P9, MRPS5, EPHB6, LEO1, GRID2,
LRAT, KLHL29, RSAD2, H4C1, FIGNL2, MLLT3, CYP4F29P, CFI, BIN2, TRAPPC4, RNF19B, SPAG16, CLEC16A, NFATC1, MOB2, CACTIN, ZNF513, SALL4P5, DIP2A, MC1R, ZMIZ2, CHST14, PANK2, NPTXR, RIC3,
WRNIP1, CPT1C, SLC9A6, OSBP2, WDR72, MAPK13, KRT8P46, TMEM200C, UVRAG, PLPP2, MYBL1, ZNF414, EDC4, CSK, ERCC6, CDR2, CC2D2A, CRLF3, ELFN1, KAT7, DAPK3, GTPBP1, INTS7, PKD1P6, SNW1,
AFTPH, SAMD9, AC087499.5, IFIT2, CYP17A1, RIOX2, ZNF639, RPGR, PRDM5, TARBP2, CCDC82, KEAP1, FKBP1A, NANOG, HCLS1, RUBCN, ALG1L1P, ADGRA3, TRIM47, SNX14, STAG3L2, STAMBP, RASEF, KIF3C, C5AR1,
GTF2E2, SMAD7, CARD14, RGS2, TRAF4, GABBR2, B4GALNT2, NUP42, MTF1, WFDC1, FHOD1, LGI4, PCGF1, IKZF3, RAB3D, EEF1E1, FAR2P1, GCOM1, ZBTB46, TBCK, PLCB2, SCNM1, ADGRF1, MR1, DYNC2I1,
NAB2, WRAP53, NUP54, RP11-5P22.1, PPIAP25, PXK, SCRN3, MEN1, MYD88, ROCK1P1, MARF1, RASSF2, STAB2, TRIM22, IRX3, MGST1, KATNBL1, ZDHHC18, PARP15, TMUB1, C15orf61, RAG2, XAF1, TPRG1L, FAIM2,
CYP3A5, TAP2, DTNA, RIN2, SLC9A8, DGKA, CAPN10, GOLGA6L4, CAT, LRRC37A2, REXO1L6P, SLC6A9, CIAO1, ACSM2A, ACSM2B, DHX38, SEMA7A, SCARA3, CIZ1, ADH1A, ELP1, PRSS3, AGBL4, NUDT22, SCYL1
